Organism: Homo sapiens
Source: Harmonizome dataset Roadmap Epigenomics Histone Modification Site Profiles
Set type: histone modification site profile
Association: gene-histone modification site profile associations by modification of histone near gene in cell or tissue
Measurement: histone DNA-binding by ChIP-seq

Genes (34):
- EIF5A2 (eukaryotic translation initiation factor 5A2)
- FLT3 (fms related receptor tyrosine kinase 3)
- FREM3 (FRAS1 related extracellular matrix 3)
- H3C6 (H3 clustered histone 6)
- HOXC10 (homeobox C10)
- KCNC2 (potassium voltage-gated channel subfamily C member 2)
- KRTAP2-2 (keratin associated protein 2-2)
- KRTAP6-3 (keratin associated protein 6-3)
- LEP (leptin)
- MIR4255 (microRNA 4255)
- MIR523 (microRNA 523)
- MIR525 (microRNA 525)
- MTRNR2L7 (MT-RNR2 like 7 (pseudogene))
- OR10H4 (olfactory receptor family 10 subfamily H member 4)
- OR2T6 (olfactory receptor family 2 subfamily T member 6)
- OR4C6 (olfactory receptor family 4 subfamily C member 6)
- OR5D18 (olfactory receptor family 5 subfamily D member 18)
- OSR2 (odd-skipped related transciption factor 2)
- PCDHA13 (protocadherin alpha 13)
- PCDHA6 (protocadherin alpha 6)
- PCP4L1 (Purkinje cell protein 4 like 1)
- RANBP17 (RAN binding protein 17)
- RIMBP2 (RIMS binding protein 2)
- RIMS4 (regulating synaptic membrane exocytosis 4)
- ROCK1P1 (Rho associated coiled-coil containing protein kinase 1 pseudogene 1)
- SIRPB1 (signal regulatory protein beta 1)
- SNORD115-42 (small nucleolar RNA, C/D box 115-42)
- SNORD115-48 (small nucleolar RNA, C/D box 115-48)
- SNX16 (sorting nexin 16)
- TREML3P (triggering receptor expressed on myeloid cells like 3, pseudogene)
- TSG1 (tumor suppressor TSG1)
- UCP1 (uncoupling protein 1)
- ZNF479 (zinc finger protein 479)
- ZNF586 (zinc finger protein 586)

Gene list: H3K9me3_Duodenum Smooth Muscle
